# positive regulation of inositol phosphate biosynthetic process

Organism: Mus musculus
Source: Gene Ontology annotations
Aspect: biological process
Evidence codes: IEA electronic annotation; ISO sequence orthology

Any process that increases the rate, frequency or extent of inositol phosphate biosynthesis. Inositol phosphate biosynthetic processes are the chemical reactions and pathways resulting in the formation of an inositol phosphate, 1,2,3,4,5,6-cyclohexanehexol, with one or more phosphate groups attached.

Genes annotated directly (3):
- Avpr1b (arginine vasopressin receptor 1B): involved in, IEA; ISO
- Ntsr1 (neurotensin receptor 1): involved in, ISO; IEA
- Pth (parathyroid hormone): involved in, IEA; ISO

Genes annotated directly: involved in, ISO (6):
- Adcyap1r1 (adenylate cyclase activating polypeptide 1 receptor 1)
- Cd244a (CD244 molecule A)
- Mas1 (MAS1 proto-oncogene, G protein-coupled receptor)
- Ptafr (platelet-activating factor receptor)
- Pth1r (parathyroid hormone 1 receptor)
- Snca (synuclein, alpha)

Further genes annotated to more specific terms (7):
Gper1 Lhcgr Myh9 P2ry1 P2ry6 Plcd1 Pou1f1

Identifier: GO:0060732
Parent terms: is a positive regulation of phosphorus metabolic process; is a regulation of inositol phosphate biosynthetic process; is a positive regulation of carbohydrate metabolic process; is a positive regulation of alcohol biosynthetic process
Regulates: positively regulates inositol phosphate biosynthetic process
Child terms with annotated genes: positive regulation of inositol trisphosphate biosynthetic process (7)
